# positive regulation of small GTPase mediated signal transduction

Organism: Macaca mulatta
Source: Gene Ontology annotations
Aspect: biological process
Evidence codes: IEA electronic annotation

Any process that activates or increases the frequency, rate or extent of small GTPase mediated signal transduction.

Genes annotated directly (3):
- ITGAV (integrin subunit alpha V): involved in, IEA
- SRC (SRC proto-oncogene, non-receptor tyrosine kinase): involved in, IEA
- WNT5A (Wnt family member 5A): involved in, IEA

Further genes annotated to more specific terms (48):
- A0A1D5QE29
- ABRA (actin binding Rho activating protein)
- ADGRG1 (adhesion G protein-coupled receptor G1)
- AKAP13 (A-kinase anchoring protein 13)
- APOA1 (apolipoprotein A1)
- ARHGEF10 (Rho guanine nucleotide exchange factor 10)
- ARHGEF15 (Rho guanine nucleotide exchange factor 15)
- ARHGEF3 (Rho guanine nucleotide exchange factor 3)
- ARHGEF5 (Rho guanine nucleotide exchange factor 5)
- ARRB1 (arrestin beta 1)
- CCR7 (C-C motif chemokine receptor 7)
- CRK (CRK proto-oncogene, adaptor protein)
- CSNK1A1 (casein kinase 1 alpha 1)
- DAG1 (dystroglycan 1)
- DOK7 (docking protein 7)
- EPO (erythropoietin)
- ERBB2 (erb-b2 receptor tyrosine kinase 2)
- F11R (F11 receptor)
- F2R (coagulation factor II thrombin receptor)
- F2RL1 (F2R like trypsin receptor 1)
- FERMT2 (FERM domain containing kindlin 2)
- FGF10 (fibroblast growth factor 10)
- FXR1 (FMR1 autosomal homolog 1)
- GPR4 (G protein-coupled receptor 4)
- GPR55 (G protein-coupled receptor 55)
- IGF1 (insulin like growth factor 1)
- LRP4 (LDL receptor related protein 4)
- MAPRE2 (microtubule associated protein RP/EB family member 2)
- MMD2 (monocyte to macrophage differentiation associated 2)
- MUSK (muscle associated receptor tyrosine kinase)
- NET1 (neuroepithelial cell transforming 1)
- NOTCH1 (notch receptor 1)
- NOTCH2 (notch receptor 2)
- NTRK1 (neurotrophic receptor tyrosine kinase 1)
- PICALM (phosphatidylinositol binding clathrin assembly protein)
- PIK3CB (phosphatidylinositol-4,5-bisphosphate 3-kinase catalytic subunit beta)
- PIK3CG (phosphatidylinositol-4,5-bisphosphate 3-kinase catalytic subunit gamma)
- PLXNB1 (plexin B1)
- RASGEF1A (RasGEF domain family member 1A)
- RASGRF1 (Ras protein specific guanine nucleotide releasing factor 1)
- RASGRP1 (RAS guanyl releasing protein 1)
- ROBO1 (roundabout guidance receptor 1)
- RTN4R (reticulon 4 receptor)
- SEMA4D (semaphorin 4D)
- SHOC2 (SHOC2 leucine rich repeat scaffold protein)
- TEK (TEK receptor tyrosine kinase)
- TNS3 (tensin 3)
- WHR1 (winged helix repair factor 1)

Identifier: GO:0051057
Synonyms: positive regulation of small GTPase-mediated signal transduction; up regulation of small GTPase mediated signal transduction; up-regulation of small GTPase mediated signal transduction; upregulation of small GTPase mediated signal transduction
Parent terms: is a regulation of small GTPase mediated signal transduction; is a positive regulation of intracellular signal transduction
Regulates: positively regulates small GTPase-mediated signal transduction
Child terms with annotated genes: positive regulation of ARF protein signal transduction (1); positive regulation of Rac protein signal transduction (13); positive regulation of Rho protein signal transduction (24); positive regulation of Ras protein signal transduction (13)
